Phenotype: abnormal spermatogonia proliferation
Species: Mus musculus
Database: Mouse Genome Informatics, Mammalian Phenotype annotations of single-gene genotypes
Description: anomaly in the proliferation of the spermatogonial stem cells either due to abnormal mitosis or apoptosis
Identifier: MP:0002685
Synonyms: abnormal proliferation of spermatogonia
Parent terms: is a abnormal cell proliferation; is a abnormal spermatogenesis

Genes whose perturbation gives this phenotype (27):
- Bmp8b (bone morphogenetic protein 8b): Bmp8b<tm1Blh>/Bmp8b<tm1Blh> PMID:8682296
- Brip1 (BRCA1 interacting protein C-terminal helicase 1): Brip1<Gt(RRI409)Byg>/Brip1<Gt(RRI409)Byg> PMID:26490168
- Cirbp (cold inducible RNA binding protein): Cirbp<tm1Jfuji>/Cirbp<tm1Jfuji> PMID:22711815
- Cit (citron): Cit<tm1Fdc>/Cit<tm1Fdc> PMID:12432070
- Dazap1 (DAZ associated protein 1): Dazap1<tm1Pyen>/Dazap1<tm1Pyen> PMID:18669443
- Eif2s3y (eukaryotic translation initiation factor 2, subunit 3, structural gene Y-linked): X/Eif2s3y<em2Asah> PMID:25579647; X/Eif2s3y<em#Asah> PMID:25579647
- Etv5 (ets variant 5): Etv5<tm1Kmm>/Etv5<tm1Kmm> PMID:16107850
- fpw: fpw/fpw PMID:19513787
- Fshr (follicle stimulating hormone receptor): Fshr<tm1Saco>/Fshr<tm1Saco> PMID:11466221
- Kit (Kit proto-oncogene receptor tyrosine kinase): Kit<tm1Hntr>/Kit<tm1Hntr> PMID:10655061
- Knstrn (kinetochore-localized astrin/SPAG5 binding): Knstrn<tm1d(KOMP)Wtsi>/Knstrn<tm1d(KOMP)Wtsi> PMID:26667018
- Lancl1 (LanC (bacterial lantibiotic synthetase component C)-like 1): Lancl1<tm1.1Pfw>/Lancl1<tm1.1Pfw> PMID:35469022
- Mast4 (microtubule associated serine/threonine kinase family member 4): Mast4<em1Sjkm>/Mast4<em1Sjkm> PMID:33219327
- Nr1h2 (nuclear receptor subfamily 1, group H, member 2): Nr1h2<tm1Djm>/Nr1h2<tm1Djm> PMID:17341595
- Nxf2 (nuclear RNA export factor 2): Nxf2<tm1.2Jw>/Y PMID:19345203
- Patz1 (POZ (BTB) and AT hook containing zinc finger 1): Patz1<tm1Pchi>/Patz1<tm1Pchi> PMID:18241078
- Pik3cb (phosphatidylinositol-4,5-bisphosphate 3-kinase catalytic subunit beta): Pik3cb<tm1.1Ehi>/Pik3cb<tm1.1Ehi> PMID:20053680
- Pramel1 (PRAME like 1): Pramel1<em1Liuw>/Pramel1<em1Liuw> PMID:37781892
- Pramel13 (PRAME like 13): Pramel13<em2Dean>/Pramel13<em2Dean> PMID:31729367
- Ranbp9 (RAN binding protein 9): Ranbp9<Gt(RHA056)Byg>/Ranbp9<Gt(RHA056)Byg> PMID:21561988
- Rpl39l (ribosomal protein L39-like): Rpl39l<em1Hqi>/Rpl39l<em1Hqi> PMID:34825148
- Taf4b (TATA-box binding protein associated factor 4b): Taf4b<tm1Rtj>/Taf4b<tm1Rtj> PMID:15774719
- Tsc22d3 (TSC22 domain family, member 3): Tsc22d3<tm1.1Ric>/Y PMID:22110132
- Tspyl5 (testis-specific protein, Y-encoded-like 5): Tspyl5<em1Yuya>/Tspyl5<em1Yuya> PMID:38185096
- Vrk1 (vaccinia related kinase 1): Vrk1<Gt(RRR178)Byg>/Vrk1<Gt(RRR178)Byg> PMID:19696012
- Zbtb16 (zinc finger and BTB domain containing 16): Zbtb16<tm1Ppp>/Zbtb16<tm1Ppp> PMID:15156143
- Zglp1 (zinc finger, GATA-like protein 1): Zglp1<tm1Eem>/Zglp1<tm1Eem> PMID:16982049
